# potassium ion import across plasma membrane

Organism: Xenopus laevis
Source: Gene Ontology annotations
Aspect: biological process
Evidence codes: IDA direct assay; IEA electronic annotation

The directed movement of potassium ions from outside of a cell, across the plasma membrane and into the cytosol.

Genes annotated directly (4):
- atp1b1.S (ATPase Na+/K+ transporting subunit beta 1 S homeolog): acts upstream of or within, IDA PMID:19542013
- kcnj1.S (potassium inwardly rectifying channel subfamily J member 1 S homeolog): acts upstream of or within, IEA
- atp1a1.L (ATPase Na+/K+ transporting subunit alpha 1 L homeolog): acts upstream of or within, IDA PMID:19542013
- kcnj1.L (potassium inwardly rectifying channel subfamily J member 1 L homeolog): acts upstream of or within, IEA

Identifier: GO:1990573
Parent terms: is a potassium ion transmembrane transport; is a inorganic cation import across plasma membrane
